Structure: MSaapppa
Species: Caenorhabditis elegans
Database: Alliance of Genome Resources curated wild-type expression
Description: embryonic cell
Identifier: WBbt:0006038
Parent terms: is a embryonic cell

Genes expressed here (2):
- egl-18 (Putative transcription factor egl-18): (Nematoda Life Stage, in situ reporter) PMID:11532911
- elt-6 (Transcription factor elt-6): (Nematoda Life Stage, in situ reporter) PMID:11532911
